Organism: Mus musculus
Source: miEAA, GO Annotations indirect mature

microRNAs (11):
mmu-miR-223-3p mmu-miR-142a-3p mmu-miR-181a-5p mmu-miR-410-5p mmu-miR-98-5p mmu-miR-7b-5p mmu-miR-7a-5p mmu-miR-146a-5p mmu-miR-181b-5p mmu-let-7i-5p mmu-miR-1958

microRNA set: regulation of circadian sleep/wake cycle, non-REM sleep (GO:0045188)
